Organism: Homo sapiens
Source: Probes & Drugs

Targets (5):
- FLT1 (fms related receptor tyrosine kinase 1): biochemical pActivity 6.05
- MAPK11 (mitogen-activated protein kinase 11): biochemical pActivity 7.64
- MAPK13 (mitogen-activated protein kinase 13): inhibitor; biochemical pActivity 7.64
- MAPK14 (mitogen-activated protein kinase 14): binding agent, inhibitor; biochemical pActivity 10.53; drug target
- MINK1 (misshapen like kinase 1): inhibitor; biochemical pActivity 8.22

Compound: PF-03715455
